# Late Phase of HIV Life Cycle

Organism: Homo sapiens
Source: Harmonizome dataset Reactome Pathways 2024
Set type: pathway
Association: protein-pathway associations from curated pathways
Measurement: association by literature curation

Genes (137):
GTF2B, RANBP2, RNMT, GTF2F2, POLR2G, SUPT16H, POM121C, TSG101, MVB12A, NELFE, ELL, NUP214, TAF6, ELOC, ELOB, POLR2D, CHMP2B, NEDD4L, TAF2, CHMP4B, NELFB, NUP54, MVB12B, TAF10, GTF2H5,
RANGAP1, NUP205, NMT2, UBAP1, TCEA1, NUP98, TAF7L, SSRP1, TAF15, RAN, TAF13, MNAT1, POM121, TAF9B, VTA1, CHMP4A, FURIN, GTF2H4, CCNT2, CHMP3, NUP58, VPS37C, TAF12, POLR2A, NUP133,
NUP210, NUP35, UBC, GTF2F1, VPS37D, GTF2E1, TAF1L, NUP160, PDCD6IP, NUP153, AAAS, NUP188, NUP37, POLR2H, SEH1L, POLR2C, CCNH, NUP93, UBA52, CHMP5, VPS37A, GTF2H3, RCC1, CCNK, VPS28,
NMT1, NUP62, RAE1, LOC124904439, CDK7, NUP107, NUP85, TPR, NUP43, ELOA2, RNGTT, TAF7, CHMP7, CTDP1, POLR2E, UBB, NELFCD, ELOA, SEC13, NCBP1, RPS27A, RANBP1, TAF3, VPS37B, POLR2B,
TAF9, NUP50, GTF2E2, TAF4B, VPS4A, ERCC2, POLR2F, CDK9, XPO1, POLR2L, GTF2A1, GTF2H1, ERCC3, GTF2A2, NUP155, NELFA, SUPT5H, TBP, POLR2K, TAF11, TAF5, NCBP2, NDC1, TAF4, NUP88,
TAF1, NUP42, PPIA, VPS4B, SUPT4H1, CHMP4C, POLR2J, CCNT1, POLR2I, GTF2H2, CHMP6, CHMP2A

Link: https://reactome.org/PathwayBrowser/#/R-HSA-162599
